congenital hydrocephalus 1
Danio rerio, Alliance of Genome Resources disease annotations

A congenital hydrocephalus that has material basis in homozygous mutation in the CCDC88C gene on chromosome 14q32.

Identifier: DOID:0070682
Synonyms: HYC1; nonsyndromic hydrocephalus, autosomal recessive 1
Parent terms: is a autosomal recessive disease; is a congenital hydrocephalus
Evidence codes: IEA electronic annotation

Associated genes (1):
- ccdc88c (coiled-coil and HOOK domain protein 88C): implicated via orthology, IEA based on CCDC88C (Hsa)
